primary autosomal recessive microcephaly 20
Mus musculus, Alliance of Genome Resources disease annotations

A primary autosomal recessive microcephaly that has material basis in homozygous or compound heterozygous mutation in the KIF14 gene on chromosome 1q31.

Identifier: DOID:0051031
Synonyms: MCPH20
Parent terms: is a autosomal recessive primary microcephaly
Evidence codes: IEA electronic annotation

Associated genes (1):
- Kif14 (kinesin family member 14): implicated via orthology, IEA based on KIF14 (Hsa)
